brain-derived neurotrophic factor binding
Bos taurus, Gene Ontology annotations

Binding to brain-derived neurotrophic factor.

Identifier: GO:0048403
Synonyms: BDNF binding
Parent terms: is a neurotrophin binding
Aspect: molecular function
Evidence codes: IBA biological aspect of ancestor; IEA electronic annotation

Genes annotated directly (2):
- FSTL4 (follistatin like 4): enables, IEA
- NTRK2 (neurotrophic receptor tyrosine kinase 2): enables, IBA; IEA
